Organism: Homo sapiens
Source: Human Phenotype Ontology gene annotations

Genes with this phenotype in their diseases (1):
- RELA (RELA proto-oncogene, NF-kB subunit): autoinflammatory disease, familial, Behcet-like-3 (OMIM:618287, 1/3)

Phenotype: Vaginal mucosal ulceration
Identifier: HP:0032565
Parent terms: is a Abnormal vagina morphology
